Organism: Homo sapiens
Source: Enrichr library lncHUB lncRNA Co-Expression
Set type: genes whose expression correlates most with the named gene across public RNA-seq samples
Resource: https://amp.pharm.mssm.edu/lnchub/

Genes (100):
HPS4, CARD8, MITF, CLCN7, DISC1, ABCB5, NPIPB2, ACCSL, TEX52, GPR174, C11orf21, ZNF749, CCDC200, SPN, S100Z, NPIPB8, PHACTR1, SPDYE8, HMBOX1, AP1S2, C16orf96, TYRP1, TFAP2A, BTBD18, CHCHD6,
TAS2R41, GAPT, NPIPB5, EBLN2, FLT3, CNTRL, KCNG2, TEC, LNP1, RTTN, SPDYE6, CD33, BAHCC1, NPIPB9, SPATS1, MICAL1, PIKFYVE, TSPAN10, SPDYE3, PRL, NIN, GYPC, LRRN4CL, RGS18, DOCK2,
PMEL, SPDYE5, SPDYE21, ARID1B, P2RX7, ATP6V0A2, ARRDC5, ZNF333, TBC1D22B, MLANA, TRPM1, TSSK4, ZEB2, ZNF660, CLEC12A, DET1, TRIM63, TDRD3, RFLNB, MYO9B, SPDYE17, FAM186B, OR13D1, TAS2R43, CLEC12B,
ANKRD44, HACD1, CELF2, AGO4, MPHOSPH9, MIS18BP1, ATP8B4, IRF4, ATG16L2, GAB3, SETDB2, ITGA4, ZNF70, ADGRE2, KCNAB2, RGS20, NRROS, PAX3, LYST, SPDYE9, PIK3CD, NCKAP1L, NUTM2G, AP5B1, FAM78A

Set: ARHGAP15-AS1
